Set: negative regulation of cellular protein localization (GO:1903828)
Species: Caenorhabditis elegans
Database: WormEnrichr library GO Biological Process AutoRIF
Set type: genes linked to the term through PubMed papers that mention both

Genes (52):
- mex-5 (Zinc finger protein mex-5)
- rsa-2 (Regulator of spindle assembly protein 2)
- daf-14 (Smad-related protein daf-14)
- hcf-1 (Host cell factor homolog hcf-1)
- daf-8 (Smad protein daf-8)
- lin-3 (EGF-like domain-containing protein;Protein lin-3)
- nhr-23 (Nuclear hormone receptor family member nhr-23)
- sax-1 (Serine/threonine-protein kinase sax-1)
- dpy-27 (Chromosome condensation protein dpy-27)
- pie-1 (Pharynx and intestine in excess protein 1)
- wrm-1 (Armadillo repeat-containing protein wrm-1)
- spn-4 (RRM domain-containing protein)
- hsf-1 (Heat shock transcription factor hsf-1)
- gsk-3 (Glycogen synthase kinase-3)
- sli-1 (E3 ubiquitin-protein ligase CBL)
- mex-3 (Growth-regulating factor;K Homology domain-containing protein)
- egl-19 (Voltage-dependent L-type calcium channel subunit alpha)
- daf-16 (Forkhead box protein O)
- apr-1 (Adenomatous polyposis coli protein;Adenomatous polyposis coli protein-related protein 1)
- mafr-1 (Repressor of RNA polymerase III transcription MAF1)
- unc-101 (AP-1 complex subunit mu-1-I;MHD domain-containing protein)
- daf-2 (Insulin-like receptor subunit beta;Protein kinase domain-containing protein;receptor protein-tyrosine kinase)
- gck-1 (Germinal center kinase 1;non-specific serine/threonine protein kinase)
- eat-4 (Major facilitator superfamily (MFS) profile domain-containing protein;putative vesicular glutamate transporter eat-4)
- glr-1 (Glutamate receptor 1)
- nhr-60 (Nuclear hormone receptor family member nhr-60)
- zif-1 (Zinc finger-interacting factor 1)
- agef-1 (SEC7 domain-containing protein)
- ckk-1 (Calcium/calmodulin-dependent protein kinase kinase)
- pos-1 (RNA-binding protein pos-1)
- arf-1 (ADP-ribosylation factor 1-like 2)
- dsh-2 (DiSHevelled related)
- smc-4 (Structural maintenance of chromosomes protein 4)
- inx-19 (Innexin-19)
- rpm-1 (E3 ubiquitin-protein ligase rpm-1)
- bkip-1 (BK channel Interacting Protein)
- daf-7 (Dauer larva development regulatory growth factor daf-7)
- unc-2 (Voltage-dependent calcium channel type A subunit alpha-1)
- crh-1 (CREB homolog crh-1)
- lig-4 (DNA ligase IV)
- rab-3 (Ras-related protein Rab-3)
- pmk-1 (Mitogen-activated protein kinase pmk-1)
- cav-2 (Caveolin-2)
- F46C5.9 (WD_REPEATS_REGION domain-containing protein)
- sys-1 (Beta-catenin homolog sys-1)
- mex-6 (Zinc finger protein mex-6)
- mig-5 (Segment polarity protein dishevelled homolog mig-5)
- slo-2 (RCK N-terminal domain-containing protein)
- age-1 (Phosphatidylinositol 3-kinase age-1)
- cav-1 (Caveolin;Caveolin-1)
- let-23 (Receptor tyrosine-protein kinase let-23;receptor protein-tyrosine kinase)
- cmk-1 (Calcium/calmodulin-dependent protein kinase type 1)
